Organism: Homo sapiens
Source: Harmonizome dataset GO Biological Process Annotations 2025
Set type: biological process
Association: gene-biological process associations from curated gene annotations
Measurement: association by literature curation

Genes (15):
GRM4, GRM3, GRM5, HOMER2, GRIK3, HOMER1, GRM1, GRM2, HOMER3, FYN, GRM7, GRM8, GNAQ, GRM6, TRPM1

Set: G protein-coupled glutamate receptor signaling pathway
Link: http://amigo.geneontology.org/amigo/term/GO:0007216
